Microcephaly-Capillary Malformation Syndrome
Rattus norvegicus, Rat Genome Database disease ontology annotations

Identifier: DOID:9004046
Synonyms: MICCAP; STAMBP-RELATED CONDITION
Parent terms: is a microcephaly; is a arteriovenous malformation; is a syndrome; is a Vascular Malformations
Evidence codes: ISO sequence orthology

Genes annotated directly (1):
- Stambp (Stam binding protein): ISO from OMIM; ISO from ClinVar PMID:18414213
